Organism: Homo sapiens
Source: miEAA, miRWalk GO mature

microRNAs (29):
- hsa-miR-484
- hsa-miR-7-5p
- hsa-miR-15b-5p
- hsa-miR-122-5p
- hsa-miR-17-5p
- hsa-miR-181a-5p
- hsa-miR-331-3p
- hsa-miR-148b-3p
- hsa-miR-132-3p
- hsa-miR-1-3p
- hsa-miR-124-3p
- hsa-miR-18a-5p
- hsa-miR-335-5p
- hsa-miR-92a-3p
- hsa-miR-192-5p
- hsa-miR-153-3p
- hsa-miR-155-5p
- hsa-miR-103a-3p
- hsa-miR-26b-5p
- hsa-miR-27a-3p
- hsa-miR-26a-5p
- hsa-miR-215-5p
- hsa-miR-221-3p
- hsa-miR-128-3p
- hsa-miR-433-3p
- hsa-miR-193b-3p
- hsa-miR-16-5p
- hsa-miR-30c-5p
- hsa-let-7e-5p

microRNA set: GO0043014 alpha tubulin binding
